Organism: Homo sapiens
Source: GenCC gene-disease validity submissions

Genes (1):
- SIM1 (SIM bHLH transcription factor 1): supportive (autosomal recessive, Orphanet) PMID:23778136 PMID:23778139; definitive (autosomal dominant, G2P) PMID:23778136 PMID:23778139

Disease: obesity due to SIM1 deficiency
Identifier: MONDO:0018244
